Set: Guttate psoriasis
Species: Homo sapiens
Database: Enrichr library Rare Diseases AutoRIF ARCHS4 Predictions
Set type: genes associated with a disease
Resource: https://amp.pharm.mssm.edu/geneshot/

Genes (200):
ACSL1, ADA2, ADAM8, ADCY7, ADGRE2, ADGRE5, ADORA2A, AMPD3, ANXA11, AOAH, AP5B1, APOBR, AQP9, ARAP1, ARHGAP27, ARHGAP30, ARHGAP4, ARHGAP45, ARHGEF11, ARHGEF2, ARRB2, BCL3, C3AR1, C5AR1, CCR1,
CCR5, CD14, CD274, CD4, CD53, CD68, CEBPB, CHMP4B, CORO1A, CSF1R, CSF2RB, CSK, CTSS, CTSZ, CYBA, CYBB, CYTH1, CYTH4, DHX58, EFHD2, EHBP1L1, EHD1, ELF4, ELL, EMILIN2,
FBRS, FCER1G, FCGRT, FGR, FMNL1, FURIN, GAA, GAK, GBP2, GMIP, GNAI2, GPR84, GPSM3, GRAMD1A, GRINA, GRK2, GRN, HCK, HCLS1, HELZ2, HK3, HLA-A, HLA-B, HLA-E, ICAM1,
IFI30, IFNGR2, IL10RA, IL17RA, IL4R, IL6R, IRF1, IRF5, IRF7, ITGAM, ITGAX, KLF13, LAPTM5, LCP1, LCP2, LGALS9, LILRA6, LILRB1, LILRB2, LILRB3, LILRB4, LITAF, LRRC25, LSP1, LYN,
MAN2B1, MAPKAPK2, METRNL, MGAT1, MOB3C, MPEG1, MSC, MX2, MYO1F, MYO1G, MYO9B, N4BP1, NADK, NBEAL2, NCF1, NCF1B, NCF1C, NCF2, NCKAP1L, NFAM1, NFKB1, NFKB2, NFKBIE, NINJ1, NLRC5,
NOD2, NPL, OGFR, OSCAR, PARP10, PARP12, PFKFB3, PIK3AP1, PIK3R5, PILRA, PIM3, PLAUR, PLCB2, PLEKHM2, PLEKHO1, PLEKHO2, PPM1M, PPP1R18, PRKCD, PSAP, PTAFR, PTPN6, RAB35, RAPGEF1, RASSF5,
RELB, RELT, RHOG, RIN3, RNF19B, RPS6KA1, RXRA, SBNO2, SECTM1, SH3BP1, SIGLEC1, SIGLEC9, SIRPA, SLAMF7, SLC15A3, SLC43A2, SMAP2, SPI1, SQOR, STAT6, STK40, STX11, STXBP2, SUN2, TAP1,
TCIRG1, TGFB1, THEMIS2, TICAM1, TLR2, TLR8, TMEM127, TNFAIP2, TNFRSF14, TNFRSF1B, TNIP1, TOM1, TRAF1, TRAPPC14, TRIM25, TYK2, TYMP, TYROBP, UNC93B1, VASP, VAV1, VSIR, WAS, ZC3H12A, ZNF710
